Organism: Arabidopsis thaliana
Source: Gene Ontology annotations
Aspect: biological process
Evidence codes: IBA biological aspect of ancestor; IEA electronic annotation; IMP mutant phenotype

Genes annotated directly (4):
- AT4G05590 (pyruvate carrier-like protein): involved in, IMP PMID:24842572; IEA; IBA
- AT4G14695 (Uncharacterized protein family (UPF0041)): involved in, IEA; IBA
- AT4G22310 (Uncharacterized protein family (UPF0041)): involved in, IEA; IBA
- AT5G20090 (Uncharacterized protein family (UPF0041)): involved in, IMP PMID:24842572; IEA; IBA

GO term: pyruvate import into mitochondria
The process in which pyruvate is transported from the cytosol into the mitochondrial matrix.
Identifier: GO:0006850
Parent terms: is a import into the mitochondrion; is a pyruvate transmembrane transport
